Organism: Homo sapiens
Source: miEAA, miRTarBase mature

microRNAs (27):
- hsa-miR-181a-5p
- hsa-miR-181b-5p
- hsa-miR-181c-5p
- hsa-miR-181d-5p
- hsa-miR-1976
- hsa-miR-21-5p
- hsa-miR-296-3p
- hsa-miR-345-5p
- hsa-miR-376a-3p
- hsa-miR-376b-3p
- hsa-miR-3925-3p
- hsa-miR-4262
- hsa-miR-4712-5p
- hsa-miR-4722-3p
- hsa-miR-4768-5p
- hsa-miR-498-5p
- hsa-miR-664a-3p
- hsa-miR-6727-3p
- hsa-miR-6747-3p
- hsa-miR-6809-3p
- hsa-miR-6819-3p
- hsa-miR-6833-3p
- hsa-miR-6845-3p
- hsa-miR-6873-3p
- hsa-miR-6877-3p
- hsa-miR-766-3p
- hsa-miR-770-5p

microRNA set: ZNF667
